GO term: division septum
Species: Schizosaccharomyces pombe
Database: Gene Ontology annotations
Description: A cell septum which forms as part of the division site and functions in the compartmentalization of a cell into two daughter cells at division. A division septum spans a cell and does not allow exchange of organelles or cytoplasm between compartments.
Identifier: GO:0000935
Synonyms: complete septum
Parent terms: is a cell septum; part of cell division site
Child terms with annotated genes: primary cell septum (4)
Aspect: cellular component
Evidence codes: EXP inferred from experiment; HDA high-throughput direct assay; IBA biological aspect of ancestor; IDA direct assay; IEA electronic annotation

Genes annotated directly (44):
- ags1 (cell wall alpha-1,3-glucan synthase Ags1): is active in, EXP PMID:10087262; IDA PMID:22891259
- arf6 (ADP-ribosylation factor-like protein Arf6): is active in, IDA PMID:23457617
- art1 (arrestin-related substrate adaptor for RhoGEF, Art1): is active in, IDA PMID:25473118; IBA
- bgs1 (primary septum and spore wall linear 1,3-beta-glucan synthase catalytic subunit Bgs1): is active in, IDA PMID:12356913
- bgs4 (cell wall and secondary septum 1,6 branched 1,3-beta-glucan synthase catalytic subunit Bgs4): is active in, IDA PMID:15615781
- cam1 (calmodulin): is active in, IDA PMID:9264467
- cap1 (adenylyl cyclase-associated protein Cap1): is active in, IDA PMID:26542710
- chr4 (SEL1/TPR repeat protein1, 3-beta-glucan synthase regulatory factor Chf3/Chr4): is active in, IDA PMID:15449309; IDA (existence overlaps mitotic M phase) PMID:22905165
- chs2 (chitin synthase-like protein 2): is active in, IDA PMID:12914947; IDA PMID:15277753
- cka1 (serine/threonine protein kinase Cka1): is active in, IDA PMID:23462181
- cmk2 (MAPK-activated protein kinase Cmk2): is active in, IDA PMID:12589433 | located in, IEA
- cyk3 (cytokinesis protein Cyk3): is active in, IDA (existence overlaps mitotic M phase) PMID:22573890
- dma1 (mitotic spindle checkpoint ubiquitin ligase Dma1): is active in, EXP PMID:34674264
- dnf1 (P-type ATPase): is active in, EXP PMID:37792890
- eng1 (cell septum surface endo-1,3-beta-glucanase Eng1): is active in, IDA PMID:12665550
- etd1 (Spg1-binding protein Etd1): is active in, IDA (existence overlaps mitotic anaphase B) PMID:15933715
- exg1 (cell wall glucan 1,6-beta-glucosidase Exg1): is active in, IDA PMID:20852022; IBA
- exg2 (glucan glucosidase exg2): is active in, IDA PMID:20852022
- gap1 (GTPase-activating protein Gap1): is active in, IDA (existence overlaps mitotic cell cycle phase) PMID:29453312
- gef1 (RhoGEF for Cdc42 (Gef1)): is active in, IDA PMID:12529446
- meu17 (glucan-alpha-1,4-glucosidase): is active in, IDA PMID:41203586
- mkh1 (MEK kinase (MEKK) Mkh1): is active in, IDA (existence overlaps mitotic cytokinesis) PMID:16291757
- pck1 (protein kinase C (PKC)-like Pck1): is active in, IDA (existence overlaps mitotic M phase) PMID:10651902 | located in, IEA
- pck2 (protein kinase C Pck2): is active in, IDA PMID:10651902; IDA (existence overlaps mitotic M phase) PMID:10651902 | located in, IEA
- pek1 (MAP kinase kinase Pek1): is active in, IDA (existence overlaps mitotic cytokinesis) PMID:16291757
- pkd2 (plasma membrane TRP-like calcium ion channel Pkd2): is active in, IDA PMID:37723847
- ppk11 (PAK-like kinase Ppk11): is active in, IDA PMID:20826805
- ras1 (GTPase Ras1): is active in, IDA (existence overlaps mitotic cell cycle phase) PMID:29453312; IDA PMID:9514947
- rga1 (Rho-type GTPase-activating protein Rga1): is active in, IDA PMID:11737264
- rga8 (putatiRho-type GTPase-activating protein Rga8): is active in, IDA (existence overlaps mitotic M phase) PMID:21885283; IBA
- rga9 (RhoGAP family GTPase-activator protein): is active in, IBA
- rgf1 (RhoGEF family guanine nucleotide exchange factor Rgf1): is active in, IDA PMID:16291723; IDA (existence overlaps mitotic cell cycle phase) PMID:16324155; IDA (existence overlaps mitotic M phase) PMID:16421249 | located in, IEA
- rgf2 (RhoGEF for Rho1 Rgf2): is active in, IDA (existence overlaps mitotic cell cycle phase) PMID:16324155 | located in, IEA
- rgf3 (RhoGEF for Rho1, Rgf3): is active in, IDA PMID:15546915
- rho1 (Rho family GTPase Rho1): is active in, IDA (existence overlaps mitotic cytokinesis) PMID:9491802
- rho4 (Rho family GTPase Rho4): is active in, IDA (existence overlaps mitotic cell cycle phase) PMID:12653963; IDA PMID:25724972
- sbg1 (actinomyosin ring linker protein Sbg1): is active in, IDA PMID:27898700
- scd1 (RhoGEF Scd1): is active in, IDA PMID:26941334; IBA
- sec3 (exocyst complex subunit Sec3): is active in, HDA (existence overlaps mitotic cell cycle phase) PMID:22146723
- smc5 (Smc5-6 complex SMC P-loop ATPase subunit Smc5): located in, IEA
- SPOM_SPBC25B2.10 (Usp (universal stress protein) family protein): located in, IEA
- tea1 (cell end marker Tea1): is active in, IDA (existence overlaps mitotic interphase) PMID:12034771
- tea3 (cell end marker Tea3): is active in, EXP (existence overlaps mitotic telophase) PMID:12007420
- uds1 (septation protein Uds1): is active in, IDA PMID:20460254; HDA (existence overlaps mitotic cell cycle phase) PMID:22146723

Further genes annotated to more specific terms (2):
gas1, gas2
